Phenotype: silencing: decreased (part 1 of 2)
Species: Saccharomyces cerevisiae S288C
Database: Saccharomyces Genome Database phenotype annotations
Description: Repression of transcription by altering the structure of chromatin, e.g. by conversion of large regions of DNA into an inaccessible state often called heterochromatin.

Genes whose perturbation gives this phenotype (266):
- AAC3: null, systematic mutation set, decreased silencing at the silent mating type locus HMR based on expression of integrated URA3; conf PMID:32469861
- ABM1 (Abm1p): null, systematic mutation set, decreased silencing at the silent mating type locus HMR based on expression of integrated URA3; conf PMID:32469861
- ACS2 (acetate--CoA ligase ACS2): null, classical genetics, rDNA silencing reduced PMID:19618123
- ADE17: null, classical genetics, decreased silencing at the silent mating type locus HMR based on expression of integrated URA3 using PMID:32469861; null, systematic mutation set, decreased silencing at the silent mating type locus HMR based on expression of integrated URA3; conf PMID:32469861
- AIM19: null, systematic mutation set, decreased silencing at the silent mating type locus HMR based on expression of integrated URA3; conf PMID:32469861
- AKR2: null, systematic mutation set, decreased silencing at the silent mating type locus HMR based on expression of integrated URA3; conf PMID:32469861
- APA2: null, systematic mutation set, decreased silencing at the silent mating type locus HMR based on expression of integrated URA3; conf PMID:32469861
- APE2: null, systematic mutation set, decreased silencing at the silent mating type locus HMR based on expression of integrated URA3; conf PMID:32469861
- ASF1: null, classical genetics, telomeric silencing PMID:9755194; overexpression, classical genetics, decreased silencing at telomeres, at the rDNA locus, and at the silent mating type cassettes, HMR an PMID:9755194; overexpression, large-scale survey, telomeric silencing PMID:9755194
- ATG18 (phosphoinositide binding protein ATG18): null, classical genetics, decreased silencing at the silent mating type locus HMR based on expression of integrated URA3 using PMID:32469861; null, systematic mutation set, decreased silencing at the silent mating type locus HMR based on expression of integrated URA3; conf PMID:32469861
- AYR1: null, systematic mutation set, decreased silencing at the silent mating type locus HMR based on expression of integrated URA3; conf PMID:32469861
- BGL2: null, systematic mutation set, decreased silencing at the silent mating type locus HMR based on expression of integrated URA3; conf PMID:32469861
- BNA2: null, classical genetics, Sir2-dependent telomeric silencing is greatly reduced in bna2 mutants PMID:23943620
- BRN1: conditional, classical genetics, semi-permissive temperature (30°C), tRNA gene-mediated silencing PMID:18708579
- CBC2 (nuclear cap-binding protein subunit CBC2): null, systematic mutation set, decreased silencing at the silent mating type locus HMR based on expression of integrated URA3; conf PMID:32469861
- CBF5: null, classical genetics, tRNA-mediated gene silencing PMID:23707796
- CDC48: conditional, classical genetics, permissive temperature (25°C), telomere position effect is about 5-fold lower than in wild type PMID:26365526
- CHL1: null, classical genetics, decreased silencing at telomere PMID:16182251
- CIR2: null, classical genetics, decreased silencing at the silent mating type locus HMR based on expression of integrated URA3 using PMID:32469861; null, systematic mutation set, decreased silencing at the silent mating type locus HMR based on expression of integrated URA3; conf PMID:32469861
- CLB4: null, systematic mutation set, decreased silencing at the silent mating type locus HMR based on expression of integrated URA3; conf PMID:32469861
- CMK2: null, systematic mutation set, decreased silencing at the silent mating type locus HMR based on expression of integrated URA3; conf PMID:32469861
- COX5B (cytochrome c oxidase subunit Vb): null, systematic mutation set, decreased silencing at the silent mating type locus HMR based on expression of integrated URA3; conf PMID:32469861
- CPR5: null, classical genetics, decreased silencing at the silent mating type locus HMR based on expression of integrated URA3 using PMID:32469861; null, systematic mutation set, decreased silencing at the silent mating type locus HMR based on expression of integrated URA3; conf PMID:32469861
- CRZ1: null, systematic mutation set, decreased silencing at the silent mating type locus HMR based on expression of integrated URA3; conf PMID:32469861
- CSI1: null, systematic mutation set, decreased silencing at the silent mating type locus HMR based on expression of integrated URA3; conf PMID:32469861
- CSM1: null, classical genetics, modest loss of silencing of MET15 and URA3 reporters located in the rDNA array PMID:12689592
- CSR2 (Csr2p): null, classical genetics, decreased silencing at the silent mating type locus HMR based on expression of integrated URA3 using PMID:32469861; null, systematic mutation set, decreased silencing at the silent mating type locus HMR based on expression of integrated URA3; conf PMID:32469861
- CSS3: null, systematic mutation set, decreased silencing at the silent mating type locus HMR based on expression of integrated URA3; conf PMID:32469861
- CUL3: null, classical genetics, decreased silencing at the silent mating type locus HMR based on expression of integrated URA3 using PMID:32469861; null, systematic mutation set, decreased silencing at the silent mating type locus HMR based on expression of integrated URA3; conf PMID:32469861
- DDI1: null, systematic mutation set, decreased silencing at the silent mating type locus HMR based on expression of integrated URA3; conf PMID:32469861
- DNA2: overexpression, classical genetics, decreased silencing at telomeres, at the rDNA locus, and at the silent mating type cassette HMR PMID:9755194; overexpression, large-scale survey, telomeric silencing PMID:9755194
- DOT1: null, classical genetics, decreased silencing at telomeres and at the silent mating type cassettes, HMR and HML PMID:9755194; overexpression, classical genetics, decreased silencing at telomeres, at the rDNA locus, and at the silent mating type cassettes, HMR an PMID:9755194; overexpression, large-scale survey, telomeric silencing PMID:9755194
- DOT5: overexpression, classical genetics, decreased telomeric and mating type cassette silencing PMID:9755194; overexpression, large-scale survey, telomeric silencing PMID:9755194; null, systematic mutation set, decreased silencing at the silent mating type locus HMR based on expression of integrated URA3; conf PMID:32469861
- DOT6: overexpression, classical genetics, decreased silencing at telomeres, at the rDNA locus, and at the silent mating type cassette HMR PMID:9755194; overexpression, large-scale survey, telomeric silencing PMID:9755194; null, classical genetics, tRNA-mediated gene silencing PMID:23707796
- DPB3: null, classical genetics PMID:16916794
- DPH2: null, systematic mutation set, decreased silencing at the silent mating type locus HMR based on expression of integrated URA3; conf PMID:32469861
- DUS3: null, systematic mutation set, decreased silencing at the silent mating type locus HMR based on expression of integrated URA3; conf PMID:32469861
- EBP2: conditional, classical genetics, semi-permissive temperature (30°C), telomeric silencing decreased as measured by repression of a telomere proximal reporter gene (URA3) PMID:21822217
- ELG1: null, classical genetics, decreased silencing at the silent mating type locus HMR based on expression of integrated URA3 using PMID:32469861; null, systematic mutation set, decreased silencing at the silent mating type locus HMR based on expression of integrated URA3; conf PMID:32469861
- EMA17: null, systematic mutation set, decreased silencing at the silent mating type locus HMR based on expression of integrated URA3; conf PMID:32469861
- EMA19: null, classical genetics, decreased silencing at the silent mating type locus HMR based on expression of integrated URA3 using PMID:32469861; null, systematic mutation set, decreased silencing at the silent mating type locus HMR based on expression of integrated URA3; conf PMID:32469861
- EMP46 (Emp46p): null, systematic mutation set, decreased silencing at the silent mating type locus HMR based on expression of integrated URA3; conf PMID:32469861
- EPL1: reduction of function, classical genetics, defective telomeric silencing PMID:12782659
- ESA1: conditional, classical genetics, permissive temperature (28°C), increased expression of the ADE2-CAN1 reporter in the rDNA array PMID:16436512; conditional, classical genetics, decreased silencing at the rDNA locus and at the telomeres PMID:19596907
- ESC2: null, classical genetics, partial loss of silencing at the silent mating type cassette, HMR and at telomeres; >5-fold PMID:11090616
- FAR10: null, classical genetics, decreased silencing at the silent mating type locus HMR based on expression of integrated URA3 using PMID:32469861; null, systematic mutation set, decreased silencing at the silent mating type locus HMR based on expression of integrated URA3; conf PMID:32469861
- FIT2: null, classical genetics, decreased silencing at the silent mating type locus HMR based on expression of integrated URA3 using PMID:32469861; null, systematic mutation set, decreased silencing at the silent mating type locus HMR based on expression of integrated URA3; conf PMID:32469861
- FIT3: null, classical genetics, decreased silencing at the silent mating type locus HMR based on expression of integrated URA3 using PMID:32469861; null, systematic mutation set, decreased silencing at the silent mating type locus HMR based on expression of integrated URA3; conf PMID:32469861
- FKH1: null, classical genetics, reduced silencing at the silent mating type cassette HMR PMID:10747051
- FRE1: null, systematic mutation set, decreased silencing at the silent mating type locus HMR based on expression of integrated URA3; conf PMID:32469861
- FSF1: null, classical genetics, decreased silencing at the silent mating type locus HMR based on expression of integrated URA3 using PMID:32469861; null, systematic mutation set, decreased silencing at the silent mating type locus HMR based on expression of integrated URA3; conf PMID:32469861
- FUN30: null, classical genetics, decreased silencing at HMR, telomeres and the rDNA locus PMID:19956593; null, classical genetics, decreases but does not eliminate silencing at HML PMID:21388962; null, systematic mutation set, decreased silencing at the silent mating type locus HMR based on expression of integrated URA3; conf PMID:32469861
- FYV12: null, systematic mutation set, decreased silencing at the silent mating type locus HMR based on expression of integrated URA3; conf PMID:32469861
- GAG1: null, systematic mutation set, decreased silencing at the silent mating type locus HMR based on expression of integrated URA3; conf PMID:32469861
- GAS1: null, classical genetics, decreased telomeric silencing assayed using a URA3 telomeric reporter on chromosome V-R; similar res PMID:19541632; null, classical genetics, decreased telomeric silencing assayed using a URA3 telomeric reporter on chromosome V-R, a chromosom PMID:19541632
- GGA2: null, systematic mutation set, decreased silencing at the silent mating type locus HMR based on expression of integrated URA3; conf PMID:32469861
- GLC7: null, classical genetics, tRNA-mediated gene silencing PMID:23707796
- GPD2: null, systematic mutation set, decreased silencing at the silent mating type locus HMR based on expression of integrated URA3; conf PMID:32469861
- GRX2: null, systematic mutation set, decreased silencing at the silent mating type locus HMR based on expression of integrated URA3; conf PMID:32469861
- GSM1: null, systematic mutation set, decreased silencing at the silent mating type locus HMR based on expression of integrated URA3; conf PMID:32469861
- GSP1: overexpression, classical genetics, telomeric silencing decreased PMID:16956377
- GTR1: null, systematic mutation set, decreased silencing at the silent mating type locus HMR based on expression of integrated URA3; conf PMID:32469861
- GYL1: null, classical genetics, decreased silencing at the silent mating type locus HMR based on expression of integrated URA3 using PMID:32469861; null, systematic mutation set, decreased silencing at the silent mating type locus HMR based on expression of integrated URA3; conf PMID:32469861
- HAT1: null, classical genetics, decreased telomeric silencing PMID:18753131
- HAT2: null, classical genetics, decreased telomeric silencing PMID:10982821
- HCR1: null, systematic mutation set, decreased silencing at the silent mating type locus HMR based on expression of integrated URA3; conf PMID:32469861
- HHF1: null, systematic mutation set, decreased silencing at the silent mating type locus HMR based on expression of integrated URA3; conf PMID:32469861
- HIR1: null, classical genetics, enhanced growth on uracil drop plates, and poor growth on 5-FOA, in a strain with a modified URA3 re PMID:23962978
- HIR2: null, classical genetics, enhanced growth on uracil drop plates, and poor growth on 5-FOA, in a strain with a modified URA3 re PMID:23962978
- HIR3: null, classical genetics, enhanced growth on uracil drop plates, and poor growth on 5-FOA, in a strain with a modified URA3 re PMID:23962978; null, systematic mutation set, decreased silencing at the silent mating type locus HMR based on expression of integrated URA3; conf PMID:32469861
- HMT1: null, classical genetics PMID:17158743
- HOS3: null, systematic mutation set, decreased silencing at the silent mating type locus HMR based on expression of integrated URA3; conf PMID:32469861
- HST3 (NAD-dependent histone deacetylase HST3): null, classical genetics, increased frequency of sectoring due to decreased heterochromatic silencing at HML PMID:27140647
- HTZ1: null, classical genetics, profound loss of silencing at telomeres PMID:11090616
- IDP1: null, systematic mutation set, decreased silencing at the silent mating type locus HMR based on expression of integrated URA3; conf PMID:32469861
- IES3 (Ies3p): null, classical genetics, reduced telomeric silencing PMID:17562861
- IFH1: overexpression, classical genetics, decreased silencing at telomeres, at the rDNA locus, and at the silent mating type cassettes, HMR an PMID:9755194; overexpression, large-scale survey, telomeric silencing PMID:9755194
- IRS4: null, systematic mutation set, decreased silencing at the silent mating type locus HMR based on expression of integrated URA3; conf PMID:32469861
- ISW1: null, classical genetics, decreases but does not eliminate silencing at HML PMID:21388962
- ISY1: null, systematic mutation set, decreased silencing at the silent mating type locus HMR based on expression of integrated URA3; conf PMID:32469861
- JLP1: null, systematic mutation set, decreased silencing at the silent mating type locus HMR based on expression of integrated URA3; conf PMID:32469861
- KEX1: null, systematic mutation set, decreased silencing at the silent mating type locus HMR based on expression of integrated URA3; conf PMID:32469861
- KSP1: null, systematic mutation set, decreased silencing at the silent mating type locus HMR based on expression of integrated URA3; conf PMID:32469861
- LIN1: null, systematic mutation set, decreased silencing at the silent mating type locus HMR based on expression of integrated URA3; conf PMID:32469861
- LOS1: null, systematic mutation set, decreased silencing at the silent mating type locus HMR based on expression of integrated URA3; conf PMID:32469861
- LOT6 (flavin-dependent quinone reductase): null, systematic mutation set, decreased silencing at the silent mating type locus HMR based on expression of integrated URA3; conf PMID:32469861
- LPD1: null, classical genetics, decreased silencing at the silent mating type locus HMR based on expression of integrated URA3 using PMID:32469861; null, systematic mutation set, decreased silencing at the silent mating type locus HMR based on expression of integrated URA3; conf PMID:32469861
- LPP1: null, systematic mutation set, decreased silencing at the silent mating type locus HMR based on expression of integrated URA3; conf PMID:32469861
- MAE1: null, classical genetics, decreased silencing at the silent mating type locus HMR based on expression of integrated URA3 using PMID:32469861; null, systematic mutation set, decreased silencing at the silent mating type locus HMR based on expression of integrated URA3; conf PMID:32469861
- MAF1: null, classical genetics, decreased silencing of a tRNA gene located adjacent to a strong RNA Pol II promoter PMID:17005718
- MDG1: null, systematic mutation set, decreased silencing at the silent mating type locus HMR based on expression of integrated URA3; conf PMID:32469861
- MDM34 (ERMES complex subunit MDM34): null, systematic mutation set, decreased silencing at the silent mating type locus HMR based on expression of integrated URA3; conf PMID:32469861
- MLH1: null, classical genetics, decreased silencing at the silent mating type locus HMR based on expression of integrated URA3 using PMID:32469861; null, classical genetics, decreased telomeric silencing based on expression and transcription of URA3 integrated next to the ( PMID:32469861; null, systematic mutation set, decreased silencing at the silent mating type locus HMR based on expression of integrated URA3; conf PMID:32469861
- MME1: null, systematic mutation set, decreased silencing at the silent mating type locus HMR based on expression of integrated URA3; conf PMID:32469861
- MMM1: null, systematic mutation set, decreased silencing at the silent mating type locus HMR based on expression of integrated URA3; conf PMID:32469861
- MNL2: null, systematic mutation set, decreased silencing at the silent mating type locus HMR based on expression of integrated URA3; conf PMID:32469861
- MOD5: null, systematic mutation set, tRNA gene-mediated (tgm) silencing PMID:23898186
- MOG1 (Ran GTPase-binding protein MOG1): overexpression, classical genetics, telomeric silencing decreased PMID:16956377
- MPC2: null, systematic mutation set, decreased silencing at the silent mating type locus HMR based on expression of integrated URA3; conf PMID:32469861
- MRPL50: null, classical genetics, decreased silencing at the silent mating type locus HMR based on expression of integrated URA3 using PMID:32469861; null, systematic mutation set, decreased silencing at the silent mating type locus HMR based on expression of integrated URA3; conf PMID:32469861
- MRX12: null, systematic mutation set, decreased silencing at the silent mating type locus HMR based on expression of integrated URA3; conf PMID:32469861
- MSC2: null, systematic mutation set, decreased silencing at the silent mating type locus HMR based on expression of integrated URA3; conf PMID:32469861
- MSH2 (mismatch repair ATPase MSH2): null, classical genetics, decreased silencing at the silent mating type locus HMR based on expression of integrated URA3 using PMID:32469861; null, classical genetics, decreased telomeric silencing based on expression and transcription of URA3 integrated next to the ( PMID:32469861; null, systematic mutation set, decreased silencing at the silent mating type locus HMR based on expression of integrated URA3; conf PMID:32469861
- MSI1 (Msi1p): null, classical genetics, heterochromatic silencing; reduced heterochromatic gene silencing PMID:11756556
- MUP1: null, systematic mutation set, decreased silencing at the silent mating type locus HMR based on expression of integrated URA3; conf PMID:32469861
- MVB12: null, classical genetics, decreased silencing at the silent mating type locus HMR based on expression of integrated URA3 using PMID:32469861; null, systematic mutation set, decreased silencing at the silent mating type locus HMR based on expression of integrated URA3; conf PMID:32469861
- MZM1: null, systematic mutation set, decreased silencing at the silent mating type locus HMR based on expression of integrated URA3; conf PMID:32469861
- NAB3: conditional, classical genetics, elevated temperature (37°C), silencing at the rDNA locus PMID:23050233
- NCS2: null, systematic mutation set, decreased silencing at the silent mating type locus HMR based on expression of integrated URA3; conf PMID:32469861
- NFI1 (SUMO ligase NFI1): overexpression, classical genetics, reduced telomere position effect, and slight decrease in silencing at HMR PMID:22345352
- NMA1: null, systematic mutation set, decreased silencing at the silent mating type locus HMR based on expression of integrated URA3; conf PMID:32469861
- NMA111: null, systematic mutation set, decreased silencing at the silent mating type locus HMR based on expression of integrated URA3; conf PMID:32469861
- NMD2: null, systematic mutation set, decreased silencing at the silent mating type locus HMR based on expression of integrated URA3; conf PMID:32469861
- NNT1: null, classical genetics, loss of silencing at the rDNA locus PMID:12736687
- NPT1: null, classical genetics, strong telomeric and moderate rDNA silencing defects assayed with an integrated URA3 reporter gene PMID:14729974; null, classical genetics PMID:17482543; null, classical genetics, Sir2-dependent telomeric silencing is greatly reduced in mutants PMID:23943620; 2 more
- NSG2: null, systematic mutation set, decreased silencing at the silent mating type locus HMR based on expression of integrated URA3; conf PMID:32469861
- ORC2: conditional, classical genetics, permissive temperature (25°C), decreased silencing at the silent mating type cassette, HMR PMID:8266071
- ORC5: conditional, classical genetics, permissive temperature (23°C), decreased silencing at the silent mating type cassette, HMR PMID:7579692
- PAN2 (poly(A)-specific ribonuclease): null, systematic mutation set, decreased silencing at the silent mating type locus HMR based on expression of integrated URA3; conf PMID:32469861
- PDC1: null, systematic mutation set, decreased silencing at the silent mating type locus HMR based on expression of integrated URA3; conf PMID:32469861
- PEP8: null, classical genetics, decreased silencing at the silent mating type locus HMR based on expression of integrated URA3 using PMID:32469861; null, systematic mutation set, decreased silencing at the silent mating type locus HMR based on expression of integrated URA3; conf PMID:32469861
- PEX1: null, systematic mutation set, decreased silencing at the silent mating type locus HMR based on expression of integrated URA3; conf PMID:32469861
- PFA3: null, classical genetics, decreased silencing at the silent mating type locus HMR based on expression of integrated URA3 using PMID:32469861; null, systematic mutation set, decreased silencing at the silent mating type locus HMR based on expression of integrated URA3; conf PMID:32469861
- PGD1: null, classical genetics, telomeric silencing PMID:9409823
- PHA2: null, systematic mutation set, decreased silencing at the silent mating type locus HMR based on expression of integrated URA3; conf PMID:32469861
- PML1: null, systematic mutation set, decreased silencing at the silent mating type locus HMR based on expression of integrated URA3; conf PMID:32469861
- PMS1: null, classical genetics, decreased silencing at the silent mating type locus HMR based on expression of integrated URA3 using PMID:32469861; null, classical genetics, decreased telomeric silencing based on expression and transcription of URA3 integrated next to the ( PMID:32469861; null, systematic mutation set, decreased silencing at the silent mating type locus HMR based on expression of integrated URA3; conf PMID:32469861
- PNC1 (nicotinamidase): null, classical genetics, minor telomeric and rDNA silencing defects assayed with an integrated URA3 reporter gene PMID:14729974
- POL1: reduction of function, classical genetics, decreased silencing at telomeres, assayed using a URA3 reporter and 5-FOA sensitivity, but no change PMID:42581759; reduction of function, classical genetics, decreased silencing at the HML locus using the CRASH (Cre-Reported Altered States of Heterochromatin PMID:42581759; repressible, classical genetics, loss-of-silencing phenotype at the HML locus upon degradation after the addition of auxin, and assay PMID:42581759
- POL2: repressible, classical genetics, loss-of-silencing phenotype at the HML locus upon degradation after the addition of auxin, and assay PMID:42581759
